microRNA set: synaptic vesicle exocytosis (GO:0016079)
Species: Rattus norvegicus
Database: miEAA, GO Annotations indirect mature

microRNAs (8):
rno-miR-29b-3p, rno-miR-24-3p, rno-miR-29a-3p, rno-miR-128-3p, rno-miR-497-5p, rno-miR-29c-3p, rno-miR-146a-5p, rno-miR-298-5p
